GO term: peptide YY receptor activity
Species: Bos taurus
Database: Gene Ontology annotations
Description: Combining with gut peptide YY to initiate a change in cell activity.
Identifier: GO:0001601
Parent terms: is a neuropeptide Y receptor activity
Aspect: molecular function
Evidence codes: IBA biological aspect of ancestor; IEA electronic annotation

Genes annotated directly (3):
- NPY1R (neuropeptide Y receptor Y1): enables, IBA; IEA
- NPY2R (neuropeptide Y receptor Y2): enables, IEA; IBA
- NPY4R (neuropeptide Y receptor Y4): enables, IBA; IEA
